Parkinson's disease 20
Xenopus laevis, Alliance of Genome Resources disease annotations

An early-onset Parkinson disease that has material basis in homozygous mutation in the SYNJ1 gene on chromosome 21q22.

Identifier: DOID:0060898
Synonyms: early-onset Parkinson's disease 20; early-onset Parkinson disease 20; PARK20
Parent terms: is a autosomal recessive disease; is a early-onset Parkinson's disease
Evidence codes: IEA electronic annotation

Associated genes (2):
- synj1.L (synaptojanin 1 L homeolog): implicated via orthology, IEA based on SYNJ1 (Hsa)
- synj1.S (synaptojanin 1 S homeolog): implicated via orthology, IEA based on SYNJ1 (Hsa)
